microRNA set: TPGS1
Species: Homo sapiens
Database: miEAA, miRTarBase mature

microRNAs (35):
- hsa-miR-6771-3p
- hsa-miR-4793-3p
- hsa-miR-6501-3p
- hsa-miR-766-3p
- hsa-miR-6512-3p
- hsa-miR-624-3p
- hsa-miR-3974
- hsa-miR-1304-3p
- hsa-miR-6829-3p
- hsa-miR-208a-5p
- hsa-miR-4768-3p
- hsa-miR-4684-5p
- hsa-miR-6890-3p
- hsa-miR-6720-5p
- hsa-miR-6742-3p
- hsa-miR-6776-5p
- hsa-miR-2276-3p
- hsa-miR-508-5p
- hsa-miR-661
- hsa-miR-4252
- hsa-miR-1281
- hsa-miR-6741-3p
- hsa-miR-548c-3p
- hsa-miR-4485-5p
- hsa-miR-1250-5p
- hsa-miR-4293
- hsa-miR-208b-5p
- hsa-miR-3675-3p
- hsa-miR-7703
- hsa-miR-5193
- hsa-miR-6849-3p
- hsa-miR-4638-5p
- hsa-miR-6791-3p
- hsa-miR-4433a-3p
- hsa-miR-1307-3p
